Transcription factor: FOXA2 (forkhead box A2) (part 4 of 5)
Species: Homo sapiens
Database: TFLink, small- and large-scale evidence

Targets, continued:
PEX2, PEX26, PEX3, PEX39, PEX5, PEX5L, PEX6, PEX7, PF4, PFAS, PFDN1, PFDN2, PFDN4, PFDN5, PFDN6, PFKFB1, PFKFB2, PFKFB3, PFKFB4, PFKL, PFKM, PFKP, PFN1, PFN2, PFN3,
PFN4, PGA3, PGA5, PGAM1, PGAM2, PGAM5, PGAP1, PGAP2, PGAP3, PGAP4, PGAP6, PGBD1, PGBD2, PGBD3, PGBD4, PGBD5, PGC, PGCKA1, PGD, PGF, PGGHG, PGGT1B, PGK1, PGLS, PGLYRP1,
PGLYRP2, PGLYRP4, PGM1, PGM2, PGM2L1, PGM3, PGM5, PGP, PGPEP1, PGPEP1L, PGR, PGRMC1, PGRMC2, PGS1, PHACTR1, PHACTR2, PHACTR3, PHACTR4, PHAF1, PHAX, PHB1, PHB2, PHC1, PHC2, PHC3,
PHETA1, PHETA2, PHEX, PHF1, PHF10, PHF11, PHF12, PHF13, PHF14, PHF19, PHF2, PHF20, PHF20L1, PHF21A, PHF21B, PHF23, PHF24, PHF3, PHF5A, PHF6, PHF7, PHF8, PHGDH, PHGR1, PHIP,
PHKA1, PHKA2, PHKB, PHKG1, PHKG2, PHLDA1, PHLDA2, PHLDA3, PHLDB1, PHLDB2, PHLDB3, PHLPP1, PHLPP2, PHOSPHO1, PHOSPHO2, PHOX2A, PHOX2B, PHPT1, PHRF1, PHTF1, PHTF2, PHYH, PHYHD1, PHYHIP, PHYHIPL,
PHYKPL, PI16, PI3, PI4K2A, PI4K2B, PI4KA, PI4KB, PIANP, PIAS1, PIAS2, PIAS3, PIAS4, PIBF1, PICALM, PICK1, PID1, PIDD1, PIERCE1, PIERCE2, PIEZO1, PIEZO2, PIF1, PIGA, PIGB, PIGBOS1,
PIGC, PIGF, PIGG, PIGH, PIGK, PIGL, PIGM, PIGN, PIGO, PIGP, PIGQ, PIGR, PIGS, PIGT, PIGU, PIGV, PIGW, PIGX, PIGY, PIGZ, PIH1D1, PIH1D2, PIK3AP1, PIK3C2A, PIK3C2B,
PIK3C2G, PIK3C3, PIK3CA, PIK3CB, PIK3CD, PIK3CG, PIK3IP1, PIK3R1, PIK3R2, PIK3R3, PIK3R4, PIK3R5, PIK3R6, PIKFYVE, PILRA, PILRB, PIM1, PIM2, PIM3, PIMREG, PIN1, PIN4, PINK1, PINLYP, PINX1,
PIP, PIP4K2A, PIP4K2B, PIP4K2C, PIP4P1, PIP4P2, PIP5K1A, PIP5K1B, PIP5K1C, PIP5KL1, PIPOX, PIR, PISD, PITHD1, PITPNA, PITPNB, PITPNC1, PITPNM1, PITPNM2, PITPNM3, PITRM1, PITX1, PITX2, PITX3, PIWIL1,
PIWIL2, PIWIL3, PIWIL4, PJA1, PJA2, PJVK, PKD1, PKD1L1, PKD1L2, PKD1L3, PKD2, PKD2L2, PKDCC, PKHD1, PKHD1L1, PKIA, PKIB, PKIG, PKM, PKMYT1, PKN1, PKN2, PKN3, PKNOX1, PKNOX2,
PKP1, PKP2, PKP3, PKP4, PLA1A, PLA2G12A, PLA2G12B, PLA2G15, PLA2G1B, PLA2G2A, PLA2G2C, PLA2G2E, PLA2G3, PLA2G4A, PLA2G4B, PLA2G4C, PLA2G4D, PLA2G4E, PLA2G4F, PLA2G5, PLA2G6, PLA2G7, PLA2R1, PLAA, PLAAT1,
PLAAT2, PLAAT3, PLAAT4, PLAAT5, PLAC1, PLAC8, PLAC9, PLAG1, PLAGL1, PLAGL2, PLAT, PLAU, PLAUR, PLB1, PLBD1, PLBD2, PLCB1, PLCB2, PLCB3, PLCB4, PLCD1, PLCD3, PLCD4, PLCE1, PLCG1,
PLCG2, PLCH1, PLCH2, PLCL1, PLCL2, PLCXD1, PLCXD2, PLCXD3, PLCZ1, PLD1, PLD2, PLD3, PLD4, PLD5, PLD6, PLEC, PLEK2, PLEKHA1, PLEKHA2, PLEKHA3, PLEKHA4, PLEKHA5, PLEKHA6, PLEKHA7, PLEKHA8,
PLEKHB1, PLEKHB2, PLEKHD1, PLEKHF1, PLEKHF2, PLEKHG1, PLEKHG2, PLEKHG3, PLEKHG4, PLEKHG4B, PLEKHG5, PLEKHG6, PLEKHG7, PLEKHH1, PLEKHH2, PLEKHH3, PLEKHJ1, PLEKHM1, PLEKHM2, PLEKHM3, PLEKHN1, PLEKHO1, PLEKHO2, PLEKHS1, PLET1,
PLG, PLGLB1, PLGRKT, PLIN1, PLIN2, PLIN3, PLIN4, PLIN5, PLK1, PLK2, PLK3, PLK4, PLK5, PLLP, PLOD1, PLOD2, PLOD3, PLP1, PLP2, PLPBP, PLPP1, PLPP2, PLPP3, PLPP4, PLPP5,
PLPP6, PLPP7, PLPPR1, PLPPR2, PLPPR3, PLPPR4, PLPPR5, PLRG1, PLS1, PLS3, PLSCR1, PLSCR2, PLSCR3, PLSCR4, PLSCR5, PLTP, PLVAP, PLXDC1, PLXDC2, PLXNA1, PLXNA2, PLXNA3, PLXNA4, PLXNB1, PLXNB2,
PLXNB3, PLXNC1, PLXND1, PM20D1, PM20D2, PMAIP1, PMCH, PMEL, PMEPA1, PMF1, PMFBP1, PML, PMM1, PMM2, PMP22, PMPCA, PMPCB, PMS1, PMS2, PMVK, PNCK, PNISR, PNKD, PNKP, PNLDC1,
PNLIP, PNLIPRP1, PNLIPRP2, PNLIPRP3, PNMA1, PNMA2, PNMA8A, PNMA8B, PNMA8C, PNMT, PNN, PNO1, PNOC, PNP, PNPLA1, PNPLA2, PNPLA3, PNPLA4, PNPLA6, PNPLA7, PNPLA8, PNPO, PNPT1, PNRC1, PNRC2,
POC1A, POC1B, POC1B-GALNT4, POC5, PODN, PODNL1, PODXL, PODXL2, POF1B, POFUT1, POFUT2, POFUT3, POFUT4, POGK, POGLUT1, POGLUT2, POGLUT3, POGZ, POLA1, POLA2, POLB, POLD1, POLD2, POLD3, POLD4,
POLDIP2, POLDIP3, POLE, POLE2, POLE3, POLE4, POLG, POLG2, POLH, POLI, POLK, POLL, POLM, POLN, POLQ, POLR1A, POLR1B, POLR1C, POLR1D, POLR1E, POLR1F, POLR1G, POLR1H, POLR2A, POLR2B,
POLR2C, POLR2D, POLR2E, POLR2F, POLR2G, POLR2H, POLR2I, POLR2J, POLR2J2, POLR2J3, POLR2K, POLR2L, POLR2M, POLR3A, POLR3B, POLR3C, POLR3D, POLR3E, POLR3F, POLR3G, POLR3GL, POLR3H, POLR3K, POLRMT, POM121,
POM121C, POM121L2, POMC, POMGNT1, POMGNT2, POMK, POMP, POMT1, POMT2, POMZP3, PON1, PON2, PON3, POP1, POP4, POP5, POP7, POPDC1, POPDC2, POPDC3, POR, PORCN, POSTN, POT1, POTEE,
POTEH, POU1F1, POU2AF1, POU2AF3, POU2F1, POU2F2, POU2F3, POU3F1, POU3F2, POU3F3, POU4F1, POU4F3, POU5F1, POU6F1, POU6F2, PP2D1, PPA1, PPA2, PPAN, PPARA, PPARD, PPARG, PPARGC1A, PPARGC1B, PPAT,
PPBP, PPCDC, PPCS, PPDPF, PPDPFL, PPEF1, PPEF2, PPFIA1, PPFIA2, PPFIA3, PPFIA4, PPFIBP1, PPFIBP2, PPHLN1, PPIA, PPIB, PPIC, PPID, PPIE, PPIF, PPIG, PPIH, PPIL1, PPIL2, PPIL3,
PPIL4, PPIL6, PPIP5K2, PPL, PPM1A, PPM1B, PPM1D, PPM1E, PPM1F, PPM1G, PPM1H, PPM1J, PPM1K, PPM1L, PPM1M, PPM1N, PPME1, PPOX, PPP1CA, PPP1CB, PPP1CC, PPP1R10, PPP1R11, PPP1R12A, PPP1R12B,
PPP1R12C, PPP1R13B, PPP1R13L, PPP1R14A, PPP1R14B, PPP1R14C, PPP1R14D, PPP1R15A, PPP1R15B, PPP1R16A, PPP1R16B, PPP1R18, PPP1R1A, PPP1R1B, PPP1R1C, PPP1R2, PPP1R21, PPP1R26, PPP1R27, PPP1R2B, PPP1R35, PPP1R36, PPP1R37, PPP1R3A, PPP1R3B,
PPP1R3C, PPP1R3D, PPP1R3E, PPP1R3F, PPP1R3G, PPP1R42, PPP1R7, PPP1R8, PPP1R9A, PPP1R9B, PPP2CA, PPP2CB, PPP2R1A, PPP2R1B, PPP2R2A, PPP2R2B, PPP2R2C, PPP2R2D, PPP2R3A, PPP2R3B, PPP2R3C, PPP2R5A, PPP2R5B, PPP2R5C, PPP2R5D,
PPP2R5E, PPP3CA, PPP3CB, PPP3CC, PPP3R1, PPP3R2, PPP4C, PPP4R1, PPP4R2, PPP4R3A, PPP4R3B, PPP4R3C, PPP4R4, PPP5C, PPP5D1P, PPP6C, PPP6R1, PPP6R2, PPP6R3, PPRC1, PPT1, PPT2, PPTC7, PPWD1, PPY,
PQBP1, PRAC2, PRADC1, PRAF2, PRAG1, PRAM1, PRAME, PRAP1, PRB2, PRC1, PRCC, PRCD, PRCP, PRDM1, PRDM10, PRDM11, PRDM12, PRDM13, PRDM14, PRDM15, PRDM16, PRDM2, PRDM4, PRDM5, PRDM6,
PRDM7, PRDM8, PRDM9, PRDX1, PRDX2, PRDX3, PRDX4, PRDX5, PRDX6, PREB, PRELID1, PRELID2, PRELID3A, PRELID3B, PRELP, PREP, PREPL, PREX1, PREX2, PRF1, PRG4, PRH1, PRICKLE1, PRICKLE2, PRICKLE3,
PRICKLE4, PRIM1, PRIM2, PRIMA1, PRIMPOL, PRKAA1, PRKAA2, PRKAB1, PRKAB2, PRKACA, PRKACB, PRKAG1, PRKAG2, PRKAG3, PRKAR1A, PRKAR1B, PRKAR2A, PRKAR2B, PRKCA, PRKCB, PRKCD, PRKCE, PRKCG, PRKCH, PRKCI,
PRKCQ, PRKCSH, PRKCZ, PRKD1, PRKD2, PRKD3, PRKDC, PRKG1, PRKG2, PRKN, PRKRA, PRKRIP1, PRKX, PRL, PRLH, PRLHR, PRLR, PRM1, PRM2, PRM3, PRMT1, PRMT2, PRMT2IP, PRMT3, PRMT5,
PRMT6, PRMT7, PRMT8, PRMT9, PRND, PRNP, PRNT, PROC, PROCA1, PROCR, PRODH2, PROK1, PROK2, PROKR1, PROKR2, PROM1, PROM2, PROP1, PRORP, PROS1, PROSER1, PROSER2, PROSER3, PROX1, PROX2,
PROZ, PRP4K, PRPF18, PRPF19, PRPF3, PRPF31, PRPF38A, PRPF38B, PRPF39, PRPF4, PRPF40A, PRPF40B, PRPF6, PRPF8, PRPH, PRPS1, PRPS1L1, PRPS2, PRPSAP1, PRPSAP2, PRR11, PRR12, PRR13, PRR14, PRR14L,
PRR15, PRR15L, PRR16, PRR18, PRR19, PRR20D, PRR23A, PRR23C, PRR25, PRR27, PRR29, PRR3, PRR34, PRR35, PRR36, PRR4, PRR5, PRR5-ARHGAP8, PRR5L, PRR7, PRRC1, PRRC2A, PRRC2B, PRRC2C, PRRG1,
PRRG2, PRRG3, PRRG4, PRRT1, PRRT1B, PRRT2, PRRT3, PRRT4, PRRX1, PRRX2, PRSS1, PRSS12, PRSS16, PRSS2, PRSS21, PRSS22, PRSS23, PRSS27, PRSS3, PRSS33, PRSS35, PRSS36, PRSS41, PRSS42P, PRSS45P,
PRSS46P, PRSS48, PRSS50, PRSS51, PRSS53, PRSS55, PRSS56, PRSS8, PRTFDC1, PRTG, PRTN3, PRUNE1, PRUNE2, PRX, PRXL2A, PRXL2B, PRXL2C, PSAP, PSAPL1, PSAT1, PSCA, PSD, PSD2, PSD3, PSD4,
PSEN1, PSEN2, PSENEN, PSG1, PSG4, PSG6, PSG7, PSG8, PSIP1, PSKH1, PSKH2, PSMA1, PSMA2, PSMA3, PSMA4, PSMA5, PSMA6, PSMA7, PSMA8, PSMB1, PSMB10, PSMB11, PSMB2, PSMB3, PSMB4,
PSMB5, PSMB6, PSMB7, PSMB8, PSMB9, PSMC1, PSMC2, PSMC3, PSMC3IP, PSMC4, PSMC5, PSMC6, PSMD1, PSMD10, PSMD11, PSMD12, PSMD13, PSMD14, PSMD2, PSMD3, PSMD4, PSMD5, PSMD6, PSMD7, PSMD8,
PSMD9, PSME1, PSME2, PSME3, PSME3IP1, PSME4, PSMF1, PSMG1, PSMG2, PSMG3, PSMG4, PSORS1C1, PSORS1C2, PSPC1, PSPH, PSRC1, PSTK, PSTPIP1, PSTPIP2, PTAFR, PTAR1, PTBP1, PTBP2, PTBP3, PTCD1,
PTCD2, PTCD3, PTCH1, PTCH2, PTCHD4, PTCRA, PTDSS1, PTDSS2, PTEN, PTER, PTF1A, PTGDR, PTGDR2, PTGDS, PTGER1, PTGER2, PTGER3, PTGER4, PTGES, PTGES2, PTGES3, PTGES3L, PTGFR, PTGFRN, PTGIS,
PTGR1, PTGR2, PTGR3, PTGS1, PTGS2, PTH1R, PTH2, PTH2R, PTHLH, PTK2, PTK2B, PTK6, PTK7, PTMA, PTMS, PTN, PTOV1, PTP4A1, PTP4A2, PTP4A3, PTPA, PTPDC1, PTPMT1, PTPN1, PTPN11,
PTPN12, PTPN13, PTPN14, PTPN18, PTPN2, PTPN20, PTPN21, PTPN22, PTPN23, PTPN3, PTPN4, PTPN5, PTPN6, PTPN7, PTPN9, PTPRA, PTPRB, PTPRC, PTPRCAP, PTPRD, PTPRE, PTPRF, PTPRG, PTPRH, PTPRJ,
PTPRK, PTPRM, PTPRN, PTPRN2, PTPRO, PTPRQ, PTPRR, PTPRS, PTPRT, PTPRU, PTPRZ1, PTRH1, PTRH2, PTRHD1, PTS, PTTG1, PTTG1IP, PTTG2, PTX4, PUDP, PUF60, PUM1, PUM2, PUM3, PURA,
PURB, PURG, PUS1, PUS10, PUS3, PUS7, PUS7L, PUSL1, PVALB, PVALEF, PVR, PVRIG, PWP1, PWP2, PWWP2A, PWWP2B, PWWP3A, PWWP3B, PXDC1, PXDN, PXDNL, PXK, PXMP2, PXMP4, PXN,
PXT1, PXYLP1, PYCARD, PYCR1, PYCR2, PYCR3, PYDC1, PYDC2, PYGB, PYGL, PYGM, PYGO1, PYGO2, PYM1, PYROXD1, PYROXD2, PYURF, PYY, PZP, QARS1, QDPR, QKI, QNG1, QPCT, QPCTL,
QPRT, QRFP, QRFPR, QRICH1, QRICH2, QRSL1, QSER1, QSOX1, QSOX2, QTGAL, QTMAN, QTRT1, QTRT2, R3HCC1, R3HCC1L, R3HDM1, R3HDM2, R3HDM4, R3HDML, RAB10, RAB11A, RAB11B, RAB11FIP1, RAB11FIP2, RAB11FIP3,
RAB11FIP4, RAB11FIP5, RAB12, RAB13, RAB14, RAB15, RAB17, RAB18, RAB19, RAB1A, RAB1B, RAB20, RAB21, RAB22A, RAB23, RAB24, RAB25, RAB26, RAB27A, RAB27B, RAB28, RAB29, RAB2A, RAB2B, RAB30,
RAB31, RAB32, RAB33A, RAB33B, RAB34, RAB35, RAB36, RAB37, RAB38, RAB39A, RAB39B, RAB3A, RAB3B, RAB3C, RAB3D, RAB3GAP1, RAB3GAP2, RAB3IL1, RAB3IP, RAB40A, RAB40B, RAB40C, RAB42, RAB43, RAB44,
RAB4A, RAB4B, RAB5A, RAB5B, RAB5C, RAB5IF, RAB6A, RAB6B, RAB6C, RAB6D, RAB7A, RAB7B, RAB8A, RAB8B, RAB9A, RAB9B, RABAC1, RABEP1, RABEP2, RABEPK, RABGAP1, RABGAP1L, RABGEF1, RABGGTA, RABGGTB,
RABIF, RABL2A, RABL2B, RABL3, RABL6, RAC1, RAC3, RACGAP1, RACK1, RAD1, RAD17, RAD18, RAD21, RAD21L1, RAD23A, RAD23B, RAD50, RAD51, RAD51AP1, RAD51AP2, RAD51B, RAD51C, RAD51D, RAD52, RAD54B,
RAD54L, RAD54L2, RAD9A, RAD9B, RADIL, RADX, RAE1, RAET1E, RAET1G, RAET1L, RAF1, RAG1, RAG2, RAI1, RAI14, RAI2, RALA, RALB, RALBP1, RALGAPA1, RALGAPA2, RALGAPB, RALGDS, RALGPS1, RALGPS2,
RALY, RALYL, RAMAC, RAMP1, RAMP2, RAMP3, RAN, RANBP1, RANBP10, RANBP17, RANBP2, RANBP3, RANBP3L, RANBP6, RANBP9, RANGAP1, RANGRF, RAP1A, RAP1B, RAP1GAP, RAP1GAP2, RAP1GDS1, RAP2A, RAP2B, RAP2C,
RAPGEF1, RAPGEF2, RAPGEF3, RAPGEF4, RAPGEF5, RAPGEF6, RAPGEFL1, RAPH1, RAPSN, RARA, RARB, RARG, RARRES1, RARRES2, RARS1, RARS2, RASA1, RASA2, RASA3, RASA4, RASA4B, RASAL1, RASAL2, RASAL3, RASD1,
RASD2, RASEF, RASGEF1A, RASGEF1B, RASGEF1C, RASGRF1, RASGRF2, RASGRP1, RASGRP2, RASGRP3, RASGRP4, RASIP1, RASL10A, RASL10B, RASL11A, RASL11B, RASL12, RASSF1, RASSF10, RASSF2, RASSF3, RASSF4, RASSF5, RASSF6, RASSF7,
RASSF8, RASSF9, RAVER1, RAVER2, RAX, RAX2, RB1, RB1CC1, RBAK, RBAK-RBAKDN, RBBP4, RBBP5, RBBP6, RBBP7, RBBP8, RBBP8NL, RBBP9, RBCK1, RBFA, RBFOX1, RBFOX2, RBFOX3, RBIS, RBKS, RBL1,
RBL2, RBM10, RBM11, RBM12, RBM12B, RBM14, RBM15, RBM15B, RBM17, RBM18, RBM19, RBM20, RBM22, RBM23, RBM24, RBM25, RBM26, RBM27, RBM28, RBM3, RBM33, RBM34, RBM38, RBM39, RBM4,
RBM41, RBM42, RBM43, RBM44, RBM45, RBM46, RBM47, RBM48, RBM4B, RBM5, RBM6, RBM7, RBM8A, RBMS1, RBMS2, RBMS3, RBMX, RBMX2, RBMXL1, RBMXL2, RBP1, RBP2, RBP3, RBP4, RBP5,
RBP7, RBPJ, RBPJL, RBPMS, RBPMS2, RBSN, RBX1, RC3H1, RC3H2, RCAN1, RCAN2, RCAN3, RCBTB1, RCBTB2, RCC1, RCC1L, RCC2, RCCD1, RCE1, RCHY1, RCL1, RCN1, RCN2, RCN3, RCOR1,
RCOR2, RCOR3, RCSD1, RCVRN, RD3, RD3L, RDH10, RDH11, RDH12, RDH13, RDH14, RDH16, RDH5, RDH8, RDM1, RDX, REC114, REC8, RECK, RECQL, RECQL4, RECQL5, REELD1, REEP1, REEP2,
REEP3, REEP4, REEP5, REEP6, REG1A, REG1B, REG4, REL, RELA, RELB, RELCH, RELL1, RELL2, RELN, RELT, REM1, REN, RENBP, REP15, REPIN1, REPS1, REPS2, RER1, RERE, RERG,
RERGL, RESF1, RESP18, REST, RET, RETN, RETNLB, RETREG1, RETREG2, RETREG3, RETSAT, REV1, REV3L, REX1BD, REXO1, REXO2, REXO4, REXO5, RFC1, RFC2, RFC3, RFC4, RFC5, RFESD, RFFL,
RFK, RFLNA, RFLNB, RFNG, RFPL1, RFPL2, RFPL3S, RFPL4B, RFT1, RFTN1, RFWD3, RFX1, RFX2, RFX3, RFX4, RFX5, RFX6, RFX7, RFX8, RFXANK, RFXAP, RGCC, RGL1, RGL2, RGL3,
RGL4, RGMA, RGMB, RGN, RGP1, RGPD1, RGPD2, RGPD3, RGPD4, RGPD8, RGR, RGS1, RGS10, RGS11, RGS12, RGS13, RGS14, RGS16, RGS17, RGS18, RGS19, RGS2, RGS20, RGS21, RGS22,
RGS3, RGS4, RGS5, RGS6, RGS7, RGS7BP, RGS8, RGS9, RGS9BP, RGSL1, RHAG, RHBDD1, RHBDD2, RHBDD3, RHBDF1, RHBDF2, RHBDL1, RHBDL2, RHBDL3, RHBG, RHCE, RHCG, RHEB, RHEBL1, RHEX,
RHNO1, RHOA, RHOB, RHOBTB1, RHOBTB2, RHOBTB3, RHOC, RHOD, RHOF, RHOG, RHOH, RHOJ, RHOQ, RHOT1, RHOT2, RHOU, RHOV, RHPN1, RHPN2, RIBC1, RIBC2, RIC1, RIC3, RIC8A, RIC8B,
RICTOR, RIDA, RIF1, RIGI, RIIAD1, RILP, RILPL1, RILPL2, RIMBP2, RIMKLA, RIMKLB, RIMOC1, RIMS1, RIMS2, RIMS3, RIMS4, RIN1, RIN2, RIN3, RING1, RINL, RINT1, RIOK1, RIOK2, RIOK3,
RIOX1, RIOX2, RIPK1, RIPK2, RIPK3, RIPK4, RIPOR1, RIPOR2, RIPOR3, RIPPLY1, RIPPLY2, RIPPLY3, RIT1, RIT2, RITA1, RLBP1, RLF, RLIG1, RLIM, RLN1, RLN2, RLN3, RMC1, RMDN1, RMDN2,
RMDN3, RMI1, RMI2, RMND1, RMND5A, RMND5B, RMP64, RNASE1, RNASE10, RNASE11, RNASE2, RNASE3, RNASE4, RNASE6, RNASE7, RNASE8, RNASE9, RNASEH1, RNASEH2A, RNASEH2B, RNASEH2C, RNASEK, RNASEK-C17orf49, RNASEL, RNASET2,
RND1, RND2, RND3, RNF10, RNF103, RNF11, RNF111, RNF112, RNF113A, RNF113B, RNF114, RNF115, RNF121, RNF122, RNF123, RNF125, RNF126, RNF128, RNF13, RNF130, RNF133, RNF135, RNF138, RNF139, RNF14,
RNF141, RNF144A, RNF144B, RNF145, RNF146, RNF149, RNF150, RNF151, RNF152, RNF157, RNF166, RNF167, RNF168, RNF169, RNF17, RNF170, RNF175, RNF180, RNF181, RNF182, RNF183, RNF185, RNF186, RNF187, RNF19A,
RNF19B, RNF2, RNF20, RNF207, RNF208, RNF212, RNF212B, RNF213, RNF214, RNF215, RNF216, RNF217, RNF220, RNF222, RNF223, RNF224, RNF225, RNF227, RNF24, RNF25, RNF26, RNF31, RNF32, RNF34, RNF38,
RNF39, RNF4, RNF40, RNF41, RNF43, RNF44, RNF5, RNF6, RNF7, RNF8, RNFT1, RNFT2, RNGTT, RNH1, RNLS, RNMT, RNPC3, RNPEP, RNPEPL1, RNPS1, RO60, ROBO1, ROBO2, ROBO3, ROBO4,
ROCK1, ROCK2, ROGDI, ROM1, ROMO1, ROPN1, ROPN1B, ROPN1L, ROR1, ROR2, RORA, RORB, RORC, ROS1, RP1, RP1L1, RP2, RP9, RPA1, RPA2, RPA3, RPAIN, RPAP1, RPAP2, RPAP3,
RPE, RPEL1, RPF1, RPF2, RPGR, RPGRIP1, RPGRIP1L, RPH3A, RPH3AL, RPIA, RPL10, RPL10A, RPL10L, RPL11, RPL12, RPL13, RPL13A, RPL14, RPL15, RPL17, RPL17-C18orf32, RPL18, RPL18A, RPL19, RPL21,
RPL22, RPL22L1, RPL23, RPL23A, RPL24, RPL26, RPL26L1, RPL27, RPL27A, RPL28, RPL29, RPL3, RPL30, RPL31, RPL32, RPL34, RPL35, RPL35A, RPL36, RPL36A, RPL36A-HNRNPH2, RPL36AL, RPL37, RPL37A, RPL38,
RPL39, RPL39L, RPL3L, RPL4, RPL41, RPL5, RPL6, RPL7, RPL7A, RPL7L1, RPL8, RPL9, RPLP0, RPLP1, RPLP2, RPN1, RPN2, RPP14, RPP21, RPP25, RPP25L, RPP30, RPP38, RPP40, RPRD1A,
RPRD1B, RPRD2, RPRM, RPRML, RPS10, RPS10-NUDT3, RPS11, RPS12, RPS13, RPS14, RPS15, RPS15A, RPS16, RPS17, RPS18, RPS19, RPS19BP1, RPS2, RPS20, RPS21, RPS23, RPS24, RPS25, RPS26, RPS27,
RPS27A, RPS27L, RPS28, RPS29, RPS3, RPS3A, RPS4X, RPS4Y1, RPS5, RPS6, RPS6KA1, RPS6KA2, RPS6KA3, RPS6KA4, RPS6KA5, RPS6KA6, RPS6KB1, RPS6KB2, RPS6KC1, RPS6KL1, RPS7, RPS8, RPS9, RPSA, RPTN,
RPTOR, RPUSD1, RPUSD2, RPUSD3, RPUSD4, RRAD, RRAGA, RRAGB, RRAGC, RRAGD, RRAS, RRAS2, RRBP1, RREB1, RRH, RRM1, RRM2, RRM2B, RRN3, RRP1, RRP12, RRP15, RRP1B, RRP36, RRP7A,
RRP8, RRP9, RRS1, RSAD1, RSAD2, RSBN1, RSBN1L, RSF1, RSKR, RSL1D1, RSL24D1, RSPH1, RSPH10B2, RSPH14, RSPH3, RSPH4A, RSPH6A, RSPH9, RSPO1, RSPO2, RSPO3, RSPO4, RSPRY1, RSRC1, RSRC2,
RSRP1, RSU1, RTBDN, RTCA, RTCB, RTEL1, RTEL1-TNFRSF6B, RTF1, RTF2, RTKN, RTKN2, RTL1, RTL10, RTL3, RTL5, RTL6, RTL8A, RTL8C, RTL9, RTN1, RTN2, RTN3, RTN4, RTN4IP1, RTN4R,
RTN4RL1, RTN4RL2, RTP1, RTP3, RTP4, RTP5, RTRAF, RTTN, RUBCN, RUBCNL, RUFY1, RUFY2, RUFY3, RUFY4, RUMY1, RUMY2, RUMY4, RUNDC1, RUNDC3A, RUNDC3B, RUNX1, RUNX1T1, RUNX2, RUNX3, RUSC1,
RUSC2, RUSF1, RUVBL1, RUVBL2, RWDD1, RWDD2A, RWDD2B, RWDD3, RWDD4, RXFP1, RXFP2, RXFP3, RXFP4, RXRA, RXRB, RXRG, RXYLT1, RYBP, RYK, RYR1, RYR2, RYR3, S100A1, S100A10, S100A11,
S100A12, S100A13, S100A14, S100A16, S100A2, S100A3, S100A4, S100A5, S100A6, S100A7, S100A7A, S100A9, S100B, S100G, S100P, S100PBP, S100Z, S1PR1, S1PR2, S1PR3, S1PR4, S1PR5, SAA1, SAA2, SAA2-SAA4,
SAA4, SAAL1, SAC3D1, SACK1A, SACK1B, SACK1C, SACK1D, SACK1E, SACK1F, SACK1G, SACK1H, SACM1L, SACS, SAE1, SAFB, SAFB2, SAG, SALL1, SALL2, SALL3, SALL4, SAMD10, SAMD11, SAMD12, SAMD13,
SAMD14, SAMD15, SAMD3, SAMD4A, SAMD4B, SAMD5, SAMD7, SAMD8, SAMD9, SAMD9L, SAMHD1, SAMM50, SAMSN1, SAMTOR, SANBR, SAP130, SAP18, SAP25, SAP30, SAP30BP, SAP30L, SAPCD1, SAPCD2, SAR1A, SAR1B,
SARAF, SARDH, SARM1, SARNP, SARS1, SARS2, SART1, SART3, SASH1, SASS6, SAT1, SAT2, SATB1, SATB2, SATL1, SAV1, SAXO1, SAXO2, SAXO5, SAXO6, SAYSD1, SBDS, SBF1, SBF2, SBK1,
SBK2, SBK3, SBNO1, SBNO2, SBSPON, SC5D, SCAF1, SCAF11, SCAF4, SCAF8, SCAI, SCAMP1, SCAMP2, SCAMP3, SCAMP4, SCAMP5, SCAND1, SCAND3, SCAP, SCAPER, SCARA3, SCARA5, SCARB1, SCARB2, SCARF1,
SCARF2, SCCPDH, SCD, SCD5, SCEL, SCFD1, SCFD2, SCG2, SCG3, SCG5, SCGB1A1, SCGB1C2, SCGB1D2, SCGB1D4, SCGB2A1, SCGB2A2, SCGB2B2, SCGB3A1, SCGN, SCHIP1, SCIMP, SCIN, SCLT1, SCLY, SCMH1,
SCML1, SCML2, SCML4, SCN1A, SCN1B, SCN2A, SCN2B, SCN3A, SCN3B, SCN4A, SCN4B, SCN5A, SCN7A, SCN8A, SCN9A, SCNM1, SCNN1A, SCNN1B, SCNN1D, SCNN1G, SCO1, SCO2, SCOC, SCP2, SCP2D1,
SCPEP1, SCRIB, SCRN1, SCRN2, SCRN3, SCRT1, SCRT2, SCT, SCTR, SCUBE1, SCUBE2, SCUBE3, SCX, SCYGR1, SCYGR10, SCYGR5, SCYL1, SCYL2, SCYL3, SDAD1, SDC1, SDC2, SDC3, SDC4, SDCBP,
SDCBP2, SDCCAG8, SDE2, SDF2, SDF2L1, SDF4, SDHA, SDHAF1, SDHAF2, SDHAF3, SDHAF4, SDHB, SDHC, SDHD, SDK1, SDK2, SDR16C5, SDR39U1, SDR42E1, SDR42E2, SDR9C7, SDS, SDSL, SEBOX, SEC11A,
SEC11C, SEC13, SEC14L1, SEC14L2, SEC14L3, SEC14L4, SEC14L5, SEC14L6, SEC16A, SEC16B, SEC22A, SEC22B, SEC22C, SEC23A, SEC23B, SEC23IP, SEC24A, SEC24B, SEC24C, SEC24D, SEC31A, SEC31B, SEC61A1, SEC61A2, SEC61B,
SEC61G, SEC62, SEC63, SECISBP2, SECISBP2L, SECTM1, SEH1L, SEL1L, SEL1L2, SEL1L3, SELE, SELENBP1, SELENOF, SELENOH, SELENOI, SELENOK, SELENOM, SELENON, SELENOO, SELENOP, SELENOS, SELENOT, SELENOV, SELENOW, SELL,
SELP, SELPLG, SEM1, SEMA3A, SEMA3B, SEMA3C, SEMA3D, SEMA3E, SEMA3F, SEMA3G, SEMA4A, SEMA4B, SEMA4C, SEMA4D, SEMA4F, SEMA4G, SEMA5A, SEMA5B, SEMA6A, SEMA6B, SEMA6C, SEMA6D, SEMA7A, SEMG1, SENP1,
SENP2, SENP3, SENP3-EIF4A1, SENP5, SENP6, SENP7, SENP8, SEPHS1, SEPHS2, SEPSECS, SEPTIN1, SEPTIN10, SEPTIN11, SEPTIN12, SEPTIN14, SEPTIN2, SEPTIN3, SEPTIN4, SEPTIN5, SEPTIN7, SEPTIN8, SEPTIN9, SERAC1, SERBP1, SERF2,
SERGEF, SERHL2, SERINC1, SERINC2, SERINC3, SERINC4, SERINC5, SERP1, SERP2, SERPINA1, SERPINA10, SERPINA11, SERPINA12, SERPINA3, SERPINA4, SERPINA5, SERPINA6, SERPINA7, SERPINA9, SERPINB1, SERPINB10, SERPINB11, SERPINB13, SERPINB2, SERPINB3,
SERPINB5, SERPINB6, SERPINB7, SERPINB8, SERPINB9, SERPINC1, SERPIND1, SERPINE1, SERPINE2, SERPINE3, SERPINF1, SERPINF2, SERPING1, SERPINH1, SERPINI1, SERTAD1, SERTAD2, SERTAD3, SERTAD4, SERTM2, SESN1, SESN2, SESN3, SESTD1, SET,
SETBP1, SETD1A, SETD1B, SETD2, SETD3, SETD4, SETD5, SETD6, SETD7, SETD9, SETDB1, SETDB2, SETMAR, SETX, SEZ6, SEZ6L, SEZ6L2, SF1, SF3A1, SF3A2, SF3A3, SF3B1, SF3B2, SF3B3, SF3B4,
SF3B5, SF3B6, SFI1, SFMBT1, SFMBT2, SFN, SFPQ, SFR1, SFRP1, SFRP2, SFRP4, SFRP5, SFSWAP, SFT2D1, SFT2D2, SFT2D3, SFTA2, SFTA3, SFTPA1, SFTPA2, SFTPB, SFTPC, SFTPD, SFXN1, SFXN2,
SFXN3, SFXN4, SFXN5, SGCA, SGCB, SGCD, SGCE, SGCG, SGCZ, SGF29, SGIP1, SGK1, SGK2, SGK3, SGMS1, SGMS2, SGO1, SGO2, SGPL1, SGPP1, SGPP2, SGSH, SGSM1, SGSM2, SGSM3,
SGTA, SGTB, SH2B1, SH2B2, SH2B3, SH2D1B, SH2D2A, SH2D3A, SH2D3C, SH2D4A, SH2D4B, SH2D5, SH2D6, SH2D7, SH3BGR, SH3BGRL, SH3BGRL2, SH3BGRL3, SH3BP1, SH3BP2, SH3BP4, SH3BP5, SH3BP5L, SH3D19, SH3GL1,
SH3GL2, SH3GL3, SH3GLB1, SH3GLB2, SH3KBP1, SH3PXD2A, SH3PXD2B, SH3RF1, SH3RF2, SH3RF3, SH3TC1, SH3TC2, SH3YL1, SHANK1, SHANK2, SHANK3, SHARPIN, SHB, SHBG, SHC1, SHC2, SHC3, SHC4, SHCBP1, SHCBP1L,
SHD, SHE, SHF, SHFL, SHH, SHISA2, SHISA3, SHISA4, SHISA5, SHISA6, SHISA7, SHISA8, SHISA9, SHISAL1, SHISAL2A, SHISAL2B, SHKBP1, SHLD1, SHLD2, SHLD3, SHMT1, SHMT2, SHOC1, SHOC2, SHOX,
SHOX2, SHPK, SHPRH, SHQ1, SHROOM1, SHROOM2, SHROOM3, SHROOM4, SHTN1, SI, SIAE, SIAH1, SIAH2, SIAH3, SIDT1, SIDT2, SIGIRR, SIGLEC1, SIGLEC10, SIGLEC11, SIGLEC14, SIGLEC15, SIGLEC5, SIGLEC6, SIGLEC7,
SIGLEC8, SIGLEC9, SIGLECL1, SIGMAR1, SIK2, SIK3, SIKE1, SIL1, SIM1, SIM2, SIMC1, SIN3A, SIN3B, SINHCAF, SIPA1, SIPA1L1, SIPA1L2, SIPA1L3, SIRAL1, SIRAL2, SIRPA, SIRPB2, SIRPG, SIRT1, SIRT2,
SIRT3, SIRT4, SIRT5, SIRT6, SIRT7, SIT1, SIVA1, SIX1, SIX2, SIX3, SIX4, SIX5, SKA1, SKA2, SKA3, SKAP1, SKAP2, SKI, SKIC2, SKIC3, SKIC8, SKIDA1, SKIL, SKOR1, SKOR2,
SKP1, SKP2, SLA, SLA2, SLAIN1, SLAIN2, SLAMF1, SLAMF7, SLAMF8, SLAMF9, SLBP, SLC10A1, SLC10A3, SLC10A4, SLC10A6, SLC10A7, SLC11A1, SLC11A2, SLC12A1, SLC12A2, SLC12A3, SLC12A4, SLC12A5, SLC12A6, SLC12A7,
SLC12A8, SLC12A9, SLC13A3, SLC13A4, SLC13A5, SLC14A1, SLC14A2, SLC15A1, SLC15A2, SLC15A3, SLC15A4, SLC16A1, SLC16A10, SLC16A11, SLC16A12, SLC16A13, SLC16A14, SLC16A2, SLC16A3, SLC16A4, SLC16A5, SLC16A6, SLC16A7, SLC16A8, SLC16A9,
SLC17A1, SLC17A2, SLC17A3, SLC17A5, SLC17A6, SLC17A7, SLC17A8, SLC17A9, SLC18A1, SLC18A2, SLC18A3, SLC18B1, SLC19A1, SLC19A2, SLC19A3, SLC19A4P, SLC1A1, SLC1A2, SLC1A3, SLC1A4, SLC1A5, SLC1A6, SLC1A7, SLC20A1, SLC20A2,
SLC22A1, SLC22A10, SLC22A11, SLC22A14, SLC22A15, SLC22A16, SLC22A17, SLC22A2, SLC22A23, SLC22A24, SLC22A25, SLC22A3, SLC22A31, SLC22A4, SLC22A5, SLC22A6, SLC22A7, SLC22A8, SLC22A9, SLC23A1, SLC23A2, SLC24A1, SLC24A2, SLC24A3, SLC24A4,
SLC25A1, SLC25A10, SLC25A11, SLC25A12, SLC25A13, SLC25A14, SLC25A15, SLC25A16, SLC25A17, SLC25A18, SLC25A19, SLC25A20, SLC25A21, SLC25A22, SLC25A23, SLC25A24, SLC25A25, SLC25A26, SLC25A27, SLC25A28, SLC25A29, SLC25A3, SLC25A30, SLC25A31, SLC25A32,
SLC25A33, SLC25A34, SLC25A35, SLC25A36, SLC25A37, SLC25A38, SLC25A39, SLC25A4, SLC25A40, SLC25A41, SLC25A42, SLC25A43, SLC25A44, SLC25A45, SLC25A46, SLC25A47, SLC25A48, SLC25A5, SLC25A51, SLC25A52, SLC25A53, SLC25A6, SLC26A1, SLC26A10P, SLC26A11,
SLC26A2, SLC26A3, SLC26A4, SLC26A5, SLC26A6, SLC26A7, SLC26A8, SLC26A9, SLC27A1, SLC27A2, SLC27A3, SLC27A4, SLC27A5, SLC27A6, SLC28A1, SLC28A2, SLC28A3, SLC29A1, SLC29A2, SLC29A3, SLC29A4, SLC2A1, SLC2A10, SLC2A11, SLC2A12,
SLC2A13, SLC2A14, SLC2A2, SLC2A3, SLC2A4, SLC2A4RG, SLC2A5, SLC2A6, SLC2A7, SLC2A8, SLC2A9, SLC30A1, SLC30A10, SLC30A2, SLC30A3, SLC30A4, SLC30A5, SLC30A6, SLC30A7, SLC30A9, SLC31A1, SLC31A2, SLC33A1, SLC33A2, SLC34A1,
SLC34A2, SLC34A3, SLC35A1, SLC35A2, SLC35A3, SLC35A4, SLC35A5, SLC35B1, SLC35B2, SLC35B3, SLC35B4, SLC35C1, SLC35D1, SLC35D2, SLC35D3, SLC35D4, SLC35E1, SLC35E2A, SLC35E2B, SLC35E3, SLC35E4, SLC35F1, SLC35F2, SLC35F3, SLC35F4,
SLC35F5, SLC35F6, SLC35G1, SLC35G2, SLC35G5, SLC35G6, SLC35H1, SLC36A1, SLC36A2, SLC36A3, SLC36A4, SLC37A1, SLC37A2, SLC37A3, SLC38A1, SLC38A10, SLC38A11, SLC38A12, SLC38A2, SLC38A3, SLC38A4, SLC38A5, SLC38A6, SLC38A7, SLC38A8,
SLC38A9, SLC39A1, SLC39A10, SLC39A11, SLC39A12, SLC39A13, SLC39A14, SLC39A2, SLC39A3, SLC39A4, SLC39A6, SLC39A7, SLC39A8, SLC39A9, SLC3A1, SLC3A2, SLC40A1, SLC41A1, SLC41A2, SLC41A3, SLC43A1, SLC43A2, SLC43A3, SLC44A1, SLC44A2,
SLC44A3, SLC44A4, SLC44A5, SLC45A1, SLC45A2, SLC45A3, SLC45A4, SLC46A1, SLC46A2, SLC46A3, SLC47A1, SLC47A2, SLC48A1, SLC49A3, SLC49A4, SLC4A1, SLC4A10, SLC4A11, SLC4A1AP, SLC4A2, SLC4A3, SLC4A4, SLC4A5, SLC4A7, SLC4A8,
SLC4A9, SLC50A1, SLC51A, SLC51B, SLC52A1, SLC52A2, SLC52A3, SLC5A10, SLC5A11, SLC5A2, SLC5A3, SLC5A4, SLC5A5, SLC5A6, SLC5A7, SLC5A8, SLC5A9, SLC60A1, SLC60A2, SLC61A1, SLC66A1, SLC66A1LP, SLC66A2, SLC66A3, SLC67A1,
SLC67A1-AS, SLC67A2, SLC68A1, SLC6A1, SLC6A11, SLC6A12, SLC6A13, SLC6A14, SLC6A15, SLC6A16, SLC6A17, SLC6A18, SLC6A19, SLC6A2, SLC6A20, SLC6A3, SLC6A4, SLC6A5, SLC6A6, SLC6A7, SLC6A8, SLC6A9, SLC71A1, SLC71A2, SLC71A3P,
SLC75A1, SLC7A1, SLC7A10, SLC7A11, SLC7A13, SLC7A2, SLC7A3, SLC7A4, SLC7A5, SLC7A6, SLC7A6OS, SLC7A7, SLC7A8, SLC7A9, SLC8A1, SLC8A2, SLC8A3, SLC8B1, SLC9A1, SLC9A2, SLC9A3, SLC9A4, SLC9A5, SLC9A6, SLC9A7,
SLC9A8, SLC9A9, SLC9B1, SLC9B2, SLC9C1, SLC9C2, SLC9D1, SLCO1A2, SLCO1B3, SLCO1C1, SLCO2A1, SLCO2B1, SLCO3A1, SLCO4A1, SLCO4C1, SLCO5A1, SLCO6A1, SLF1, SLF2, SLFN11, SLFN12, SLFN12L, SLFN13, SLFN5, SLFNL1,
SLIRP, SLIRP-OT1, SLIT1, SLIT2, SLIT3, SLITRK1, SLITRK2, SLITRK3, SLITRK4, SLITRK5, SLK, SLMAP, SLN, SLPI, SLTM, SLU7, SLURP1, SLX4, SLX4IP, SLX9, SMAD1, SMAD2, SMAD3, SMAD4, SMAD5,
SMAD6, SMAD7, SMAD9, SMAGP, SMAP1, SMAP2, SMARCA1, SMARCA2, SMARCA4, SMARCA5, SMARCAD1, SMARCAL1, SMARCB1, SMARCC1, SMARCC2, SMARCD1, SMARCD2, SMARCD3, SMARCE1, SMC1A, SMC1B, SMC2, SMC3, SMC4, SMC5,
SMC6, SMCHD1, SMCO1, SMCO2, SMCO3, SMCO4, SMCR8, SMDT1, SMG1, SMG5, SMG6, SMG7, SMG8, SMG9, SMIM1, SMIM10, SMIM10L1, SMIM10L2A, SMIM10L2B, SMIM12, SMIM13, SMIM14, SMIM15, SMIM17, SMIM18,
SMIM19, SMIM20, SMIM22, SMIM23, SMIM24, SMIM26, SMIM28, SMIM29, SMIM30, SMIM31, SMIM32, SMIM35, SMIM36, SMIM38, SMIM39, SMIM43, SMIM5, SMIM7, SMIM8, SMIM9, SMKR1, SMLR1, SMN1, SMNDC1, SMO,
SMOC1, SMOC2, SMOX, SMPD1, SMPD2, SMPD3, SMPD4, SMPDL3A, SMPDL3B, SMR3B, SMS, SMTN, SMTNL2, SMU1, SMUG1, SMURF1, SMURF2, SMYD1, SMYD2, SMYD3, SMYD4, SMYD5, SNAI1, SNAI2, SNAI3,
SNAP23, SNAP25, SNAP29, SNAP47, SNAP91, SNAPC1, SNAPC2, SNAPC3, SNAPC4, SNAPC5, SNAPIN, SNCA, SNCAIP, SNCB, SNCG, SND1, SNED1, SNF8, SNIP1, SNN, SNORC, SNPH, SNRK, SNRNP200, SNRNP25,
SNRNP27, SNRNP35, SNRNP40, SNRNP48, SNRNP70, SNRPA, SNRPA1, SNRPB, SNRPB2, SNRPC, SNRPD1, SNRPD2, SNRPD3, SNRPE, SNRPF, SNRPG, SNRPN, SNTA1, SNTB1, SNTB2, SNTG1, SNTG2, SNTN, SNU13, SNUPN,
SNURF, SNW1, SNX1, SNX10, SNX11, SNX12, SNX13, SNX14, SNX15, SNX16, SNX17, SNX18, SNX19, SNX2, SNX21, SNX22, SNX24, SNX25, SNX27, SNX29, SNX3, SNX30, SNX31, SNX32, SNX33,
SNX4, SNX5, SNX6, SNX7, SNX8, SNX9, SOAT1, SOAT2, SOBP, SOCS1, SOCS2, SOCS3, SOCS4, SOCS5, SOCS6, SOCS7, SOD1, SOD2, SOD3, SOHLH2, SON, SORBS1, SORBS2, SORBS3, SORCS1,
SORCS2, SORCS3, SORD, SORL1, SORT1, SOS1, SOS2, SOST, SOSTDC1, SOWAHA, SOWAHB, SOWAHC, SOWAHD, SOX1, SOX10, SOX11, SOX12, SOX13, SOX14, SOX15, SOX17, SOX18, SOX2, SOX21, SOX30,
SOX4, SOX5, SOX6, SOX7, SOX8, SOX9, SP1, SP100, SP110, SP140L, SP2, SP3, SP4, SP5, SP6, SP7, SP8, SP9, SPA17, SPAAR, SPACA1, SPACA3, SPACA4, SPACA5, SPACA6,
SPACA7, SPACA9, SPAG1, SPAG16, SPAG17, SPAG4, SPAG5, SPAG6, SPAG7, SPAG8, SPAG9, SPAM1, SPARC, SPARCL1, SPART, SPAST, SPATA1, SPATA12, SPATA13, SPATA16, SPATA17, SPATA18, SPATA2, SPATA20, SPATA21,
SPATA22, SPATA24, SPATA2L, SPATA3, SPATA31G1, SPATA32, SPATA33, SPATA4, SPATA45, SPATA46, SPATA6, SPATA6L, SPATA7, SPATA8, SPATA9, SPATC1, SPATC1L, SPATS1, SPATS2, SPATS2L, SPC24, SPC25, SPCS1, SPCS2, SPCS3,
SPDEF, SPDL1, SPDYA, SPDYC, SPDYE4, SPECC1, SPECC1L, SPEF1, SPEF2, SPEG, SPEM2, SPEN, SPESP1, SPG11, SPG21, SPG7, SPHK1, SPHK2, SPHKAP, SPI1, SPIB, SPIC, SPICE1, SPIDR, SPIN1,
SPIN2A, SPIN2B, SPIN3, SPIN4, SPINDOC, SPINK1, SPINK13, SPINK14, SPINK2, SPINK4, SPINK5, SPINK6, SPINK9, SPINT1, SPINT2, SPINT3, SPIRE1, SPIRE2, SPMAP1, SPMAP2, SPMAP2L, SPMIP1, SPMIP10, SPMIP11, SPMIP2
